# negative regulation of T cell activation

Organism: Gallus gallus
Source: Gene Ontology annotations
Aspect: biological process
Evidence codes: IBA biological aspect of ancestor; IEA electronic annotation; ISS sequence or structural similarity

Any process that stops, prevents, or reduces the frequency, rate or extent of T cell activation.

Genes annotated directly (4):
- DUSP3 (dual specificity phosphatase 3): involved in, IBA
- FYN (FYN proto-oncogene, Src family tyrosine kinase): involved in, IEA; ISS
- PAG1 (phosphoprotein membrane anchor with glycosphingolipid microdomains 1): involved in, IEA; IBA
- PTPN22 (protein tyrosine phosphatase non-receptor type 22): involved in, IBA; IEA

Genes annotated directly: involved in, IEA (8):
- LAG3 (lymphocyte activating 3)
- CBL (Cbl proto-oncogene)
- GPNMB (glycoprotein nmb)
- CSK (C-terminal Src kinase)
- UFL1 (UFM1 specific ligase 1)
- VTCN1 (V-set domain containing T cell activation inhibitor 1)
- LAPTM5 (lysosomal protein transmembrane 5)
- CBLB (Cbl proto-oncogene B)

Further genes annotated to more specific terms (29):
- A0A8V0YZH6
- ANXA1 (annexin A1)
- ARG2 (arginase 2)
- ASCL2 (achaete-scute family bHLH transcription factor 2)
- BMP4 (bone morphogenetic protein 4)
- CEBPB (CCAAT/enhancer binding protein beta)
- CRTAM (cytotoxic and regulatory T-cell molecule)
- DLG5 (discs large MAGUK scaffold protein 5)
- FOXJ1 (forkhead box J1)
- GLI3 (GLI family zinc finger 3)
- GLMN (glomulin, FKBP associated protein)
- IHH (indian hedgehog)
- IRF1 (interferon regulatory factor 1)
- JAK3 (Janus kinase 3)
- LGALS3 (galectin 3)
- LOXL3 (lysyl oxidase like 3)
- PRKAR1A (protein kinase cAMP-dependent type I regulatory subunit alpha)
- RC3H1 (ring finger and CCCH-type domains 1)
- RC3H2 (ring finger and CCCH-type domains 2)
- RIPOR2 (RHO family interacting cell polarization regulator 2)
- RUNX3 (runt related transcription factor 3)
- SCRIB (scribble planar cell polarity protein)
- SDC4 (syndecan 4)
- TBX21 (T-box transcription factor 21)
- TMEM131L (transmembrane 131 like)
- TNFRSF21 (TNF receptor superfamily member 21)
- VSIR (V-set immunoregulatory receptor)
- ZBTB7B (zinc finger and BTB domain containing 7B)
- ZC3H12A (zinc finger CCCH-type containing 12A)

Identifier: GO:0050868
Synonyms: down regulation of T cell activation; down-regulation of T cell activation; downregulation of T cell activation; negative regulation of T lymphocyte activation; negative regulation of T-cell activation; negative regulation of T-lymphocyte activation
Parent terms: is a regulation of T cell activation; is a negative regulation of lymphocyte activation; is a negative regulation of leukocyte cell-cell adhesion
Regulates: negatively regulates T cell activation
Child terms with annotated genes: negative regulation of T cell proliferation (19); negative regulation of T cell differentiation (16); negative regulation of alpha-beta T cell activation (15); negative regulation of establishment of T cell polarity (1)
